GO term: AMP kinase activity
Species: Saccharomyces cerevisiae S288C
Database: Gene Ontology annotations
Description: Catalysis of the reaction: ATP + AMP = 2 ADP.
Identifier: GO:0004017
Synonyms: adenylate kinase activity
Parent terms: is a nucleoside monophosphate kinase activity
Aspect: molecular function
Evidence codes: IBA biological aspect of ancestor; IDA direct assay; IEA electronic annotation; IGI genetic interaction; IMP mutant phenotype; RCA reviewed computational analysis

Genes annotated directly (6):
- ADK1 (adenylate kinase ADK1): enables, IDA PMID:15753074; IDA PMID:18433446; IMP PMID:18433446; IMP PMID:2850178; 6 more
- ADK2 (adenylate kinase ADK2): enables, IEA; IBA; RCA (part of purine nucleotide biosynthetic process; occurs in cytosol; has input ATP(4-); has input adenosine 5'-monophosphate(2-); has output ADP(3-)); RCA (part of nucleotide biosynthetic process; occurs in cytosol; has input ATP(4-); has input adenosine 5'-monophosphate(2-); has output ADP(3-)); 2 more
- FAP7 (nucleoside-triphosphatase): enables, IDA PMID:24823650; IEA; IBA
- MRE11 (MRX complex nuclease subunit): contributes to, IDA PMID:17349953
- RAD50 (MRX complex DNA-binding subunit): enables, IDA PMID:17349953; IMP PMID:17349953
- URA6 (bifunctional uridylate/adenylate kinase): enables, IDA PMID:1333436; IGI with ADK1 PMID:1333436
